Gene set: SC-28749 (NCOA4)
Species: Homo sapiens
Database: Harmonizome dataset NURSA Protein Complexes
Set type: protein complex
Association: protein-protein complex associations by identification of protein in complex recovered using IP-MS
Measurement: protein complex by immuno-precipitation followed by mass spectrometry

Genes (103):
TCOF1, S100A9, GTF2I, HSPA9, TUBA3E, HSPA1B, DYNC1H1, HSPD1, MDC1, LMNA, RFC2, EFTUD2, DKC1, RBM25, RCN1, DDB1, HNRNPL, SMARCD1, TUBB, HNRNPA1, PSIP1, INTS1, HSPA5, C4B, EXOSC2,
MKI67, SF3B2, LARS1, RPL7, DLAT, RIF1, ATP5F1B, RARS1, P4HA2, ACTL6A, SMARCC2, PRKDC, TPR, EPRS1, ACTC1, EHBP1L1, YBX1, MVP, PBRM1, RPLP0, PRPF8, RPS27A, RPL11, DHX15, SPTBN1,
HSP90AA1, DHX9, HNRNPU, C4A, EBNA1BP2, DDX5, MTREX, CLTC, DBT, RPL21, RPL8, RFC1, TOP2B, NUMA1, DIDO1, SF3B3, NPM1, CCAR2, ARHGAP9, HNRNPUL2, U2AF2, DNAJB1, VARS1, RPS3, SMARCA4,
TP53BP1, SF3B1, TOP1, SF3A1, PLOD3, HDAC1, SMARCA1, ZMYND8, TOP2A, DDX21, CDSN, TBL3, EXOSC10, PTBP1, HCFC1, POLR1A, PUF60, MATR3, EEF1D, CSTA, ARID2, SPTAN1, U2AF1, HSPA8, EIF4A1,
CAMSAP1, EEF1G, ACTB
